# PD218966

Organism: Homo sapiens
Source: Probes & Drugs

Targets (9):
- BLM (BLM RecQ like helicase): biochemical pActivity 4.7
- CAWG_05553: cellular pActivity 5.49
- CTDSP1 (CTD small phosphatase 1): biochemical pActivity 4.94
- HPGD (15-hydroxyprostaglandin dehydrogenase): biochemical pActivity 4.5
- KMT2A (lysine methyltransferase 2A): biochemical pActivity 5.45
- MEN1 (menin 1): biochemical pActivity 5.45
- POLB (DNA polymerase beta): biochemical pActivity 4.45
- RORC (RAR related orphan receptor C): biochemical pActivity 4.45
- SMN1 (survival of motor neuron 1, telomeric): biochemical pActivity 4.95
